GO term: cohesin complex
Species: Canis lupus familiaris
Database: Gene Ontology annotations
Description: A protein complex that is required for sister chromatid cohesion in eukaryotes. The cohesin complex forms a molecular ring complex, and is composed of structural maintenance of chromosomes (SMC) and kleisin proteins. For example, in yeast, the complex is composed of the SMC proteins Smc1p and Smc3p, and the kleisin protein Scc1p. In vertebrates, the complex is composed of the SMC1 (SMC1A or SMC1B) and SMC3 heterodimer attached via their hinge domains to a kleisin (RAD21, REC8 or RAD21L) which links them, and one STAG protein (STAG1, STAG2 or STAG3).
Identifier: GO:0008278
Synonyms: SMC/kleisin ring complex
Parent terms: is a protein-containing complex; part of chromosome
Child terms with annotated genes: mitotic cohesin complex (6); meiotic cohesin complex (7)
Aspect: cellular component
Evidence codes: IBA biological aspect of ancestor; IEA electronic annotation

Genes annotated directly (2):
- LOC102156180 (cohesin subunit SA-2-like): part of, IBA; IEA
- STAG2 (STAG2 cohesin complex component): part of, IBA; IEA

Genes annotated directly: part of, IEA (8):
- SMC1A (structural maintenance of chromosomes 1A)
- RAD21 (RAD21 cohesin complex component)
- STAG3 (STAG3 cohesin complex component)
- SMC3 (structural maintenance of chromosomes 3)
- RAD21L1 (RAD21 cohesin complex component like 1)
- STAG1 (STAG1 cohesin complex component)
- SMC1B (structural maintenance of chromosomes 1B)
- REC8 (REC8 meiotic recombination protein)

Further genes annotated to more specific terms (2):
- SGO1 (shugoshin 1)
- SGO2 (shugoshin 2)
